# abnormal kidney outer medulla outer stripe morphology

Organism: Mus musculus
Source: Mouse Genome Informatics, Mammalian Phenotype annotations of single-gene genotypes

any structural anomaly of the region of the kidney outer medulla that lies just below the cortex; the proximal straight tubules are present in this region

Genes whose perturbation gives this phenotype (1):
- Lgmn (legumain): Lgmn<tm1Cptr>/Lgmn<tm1Cptr> PMID:21292981

Identifier: MP:0011379
Parent terms: is a abnormal kidney outer medulla morphology
